Transcription factor: ZNF432 (zinc finger protein 432)
Species: Homo sapiens
Database: ChEA3 tissue library, other lower GI
Content: genes co-expressed with the factor in samples of this tissue

Co-expressed genes (300):
HAUS3, ARID4B, ZNF431, CCNT2, PAPOLG, SCAF11, TMEM68, SREK1, RBM39, SNRNP48, ZNF197, GPALPP1, ZNF257, NAA16, ORC2, ZNF326, GTPBP10, GMFB, C5orf24, PAWR, SEPTIN14, LRRC34, ZNF826P, ANKRD49, CCDC66,
EMC2, DNTTIP2, HOOK3, THOC2, AEBP2, ZNF763, ZNF812P, SLC68A2P, KLHL28, CTD-2561J22.2, ZNF681, SENP7, ZCCHC4, ST8SIA5, ODR4, NEMF, ZNF397, BCO2, ZNF439, ZNF253, CCAR1, N4BP2L2, ZNF43, NSD3, ZNF136,
SRSF11, RBM41, ZFP30, TAF1B, SCAI, ZNF675, ZNF440, ARID4A, CEP83, APPBP2, XIAP, MROH9, MRE11, ZFYVE16, RP11-64D22.1, DENND6A, EFCAB7, OTUD6B, CERT1, ZNF615, ZNF639, ZNF268, TYW5, SMC5, RUFY2,
SEC22A, CNOT7, SLC33A1, EXOC1, U2SURP, ZNF568, CHORDC1, CENATAC, CTD-2245F17.3, HEATR3, ZNF595, CTAGE7P, ZNF793, SUZ12, RBM25, STAM2, CTDSPL2, METTL14, ZNF285, TAS2R20, ODF2L, DDHD2, DTWD2, SANBR, TMEM167B,
ZKSCAN1, SAMD3, RASA2, HNRNPDL, PNISR, ZNF626, CCDC39, PRPF40A, TAF13, ZMAT1, RUFY3, BAG4, GOLGA8J, AC008914.1, SFPQ, MAGT1, RFTN2, ZNF682, ETAA1, FBXO22, MRPL42, ZNF287, CARF, CLK4, ACVR2B,
SOCS4, RBMXL1, USP8, SUV39H2, ZNF486, ZNF799, CCT6A3P, FEZ2, ZNG1A, CEP97, RDX, CCDC82, PP2D1, THAP12, AC079753.4, ZNF833P, DDX6, RP11-632K20.7, RBBP8, ZMYM6, ZNF320, RAB2B, IFT80, SPPL2A, ARPP19,
KLHL8, BAZ1A, DNAJB14, KPNA3, CTA-246H3.11, ZNF680, TRIM60P18, GPBP1, PPM1K, CEPT1, PLEKHA1, TAPT1, UBE2W, ZNF816, BCLAF1, FAM76B, JMY, CNEP1R1, ZNF107, KTN1, RP11-724O16.1, RP4-800G7.3, GLMN, FGFR1OP2, FRA10AC1,
ZNF117, ZNF100, DBT, SCML2, RABL3, TRMT9B, CTD-2623N2.3, RFX3, SINHCAF, RNF180, RP3-468K18.6, EFCAB13, AACSP1, CATSPERE, SRSF10, FCF1P2, MTREX, OMA1, VN1R83P, E2F5, DNAL1, STXBP3, MYEF2, TTC33, PSMD12,
REST, RP11-397J20.1, KRR1, TTC14, RP3-382I10.7, MTBP, STIL, RP13-210D15.8, FRRS1, TRA2A, TDRD6, CEP44, UBXN4, TUBE1, PLEKHG7, RP11-110I1.5, CTD-2062F14.2, SET, MPV17L, ZFAND4, ANKRD12, AGO3, GEN1, PHF6, CACUL1,
KLHL7, ZFC3H1, MTND4P15, PIGW, BNIP3P17, TMEM267, UACA, LRRC39, RP11-474D14.2, AC074141.3, CEP85L, OSTCP1, RAB21, FBXO45, EIF4E, NUP42, NAA15, ING3, NOXRED1, YWHAZP4, PAN3, MTMR9, DHX36, PTBP2, CEP135,
HERC4, RP11-488L18.4, WDR12, POLR3G, ZBED8, ZNF300, BDP1, SPCS3, PMS1, ZNF732, CDC42, RP11-562I5.1, RP11-611L7.2, CCP110, RP11-258C19.4, ADGRL4, ICE2, MDM2, RWDD4, CARNMT1, SMU1, ZNF25, PM20D2, MTA3, POLI,
ELOCP19, FOXD4L5, ZNF37BP, ALG6, APPL1, ERGIC2, ZNF92, SLC25A36, ZMYM5, LUC7L3, PACRGL, ZNF780B, ZNF44, GTF2H2C_2, RP11-458F8.1, SCYL3, ZDHHC17, ZNF667, ERI1, DCAF4L1, ZDHHC13, DSCC1, GNPDA2, UFL1, MTX3
